cranial nerve development
Gallus gallus, Gene Ontology annotations

The process whose specific outcome is the progression of the cranial nerves over time, from its formation to the mature structure. The cranial nerves are composed of twelve pairs of nerves that emanate from the nervous tissue of the hindbrain. These nerves are sensory, motor, or mixed in nature, and provide the motor and general sensory innervation of the head, neck and viscera. They mediate vision, hearing, olfaction and taste and carry the parasympathetic innervation of the autonomic ganglia that control visceral functions.

Identifier: GO:0021545
Parent terms: is a nerve development
Child terms with annotated genes: optic nerve development (1); oculomotor nerve development (1); trigeminal nerve development (5); abducens nerve development (1); facial nerve development (3); vestibulocochlear nerve development (4); cranial nerve morphogenesis (9); cranial nerve maturation (1); cranial ganglion development (7)
Aspect: biological process
Evidence codes: IBA biological aspect of ancestor; IEA electronic annotation; IMP mutant phenotype

Genes annotated directly (3):
- HBEGF (heparin binding EGF like growth factor): involved in, IMP PMID:17229890
- CNIH2 (cornichon family AMPA receptor auxiliary protein 2): involved in, IMP PMID:17229890
- CHD7 (chromodomain helicase DNA binding protein 7): involved in, IBA; IEA

Further genes annotated to more specific terms (16):
ACKR3 ACVR2B ATP8B1 CDH2 CTNNA2 CTNNB1 HOXA1 IGF1 ISL1 LOC101748577 NPR2 NRP2 PLXNA4 POU4F1 SHH SIX5
